# intrahepatic cholestasis of pregnancy

Organism: Mus musculus
Source: Alliance of Genome Resources disease annotations
Evidence codes: IEA electronic annotation

An intrahepatic cholestasis characterized by reversible cholestasis typically occurring in the second or third trimester of pregnancy, elevated serum aminotransferases and bile acid level and resolution of symptoms by 2 to 3 weeks after delivery.

Associated genes (2):
- Il18 (interleukin 18): marker via orthology, IEA based on IL18 (Hsa)
- Hdac3 (histone deacetylase 3): marker via orthology, IEA based on HDAC3 (Hsa)

Further genes annotated to more specific terms (2):
- Abcb4 (ATP-binding cassette, sub-family B member 4)
- Atp8b1 (ATPase, class I, type 8B, member 1)

Identifier: DOID:0070227
Synonyms: cholestasis of pregnancy; familial intrahepatic cholestasis of pregnancy; familial recurrent intrahepatic cholestasis of pregnancy; gravidic intrahepatic cholestasis; ICP; obstetric cholestasis
Parent terms: is a intrahepatic cholestasis; is a Pregnancy Complications
Child terms with annotated genes: intrahepatic cholestasis of pregnancy 1 (1); intrahepatic cholestasis of pregnancy 3 (1)
